Disease: spondyloarthropathy
Species: Homo sapiens
Database: Alliance of Genome Resources disease annotations
Description: Heterogeneous group of arthritic diseases sharing clinical and radiologic features. They are associated with the HLA-B27 ANTIGEN and some with a triggering infection. Most involve the axial joints in the SPINE, particularly the SACROILIAC JOINT, but can also involve asymmetric peripheral joints. Subsets include ANKYLOSING SPONDYLITIS; REACTIVE ARTHRITIS; PSORIATIC ARTHRITIS; and others.
Identifier: DOID:1123
Synonyms: spondarthropathy; spondylarthrosis; spondyloarthropathies
Parent terms: is a arthropathy
Child terms with annotated genes: reactive arthritis (5); spondylitis (29); psoriatic arthritis (14)
Evidence codes: IAGP association of genotype and phenotype; IEA electronic annotation; IEP expression pattern

Associated genes (5):
- COL2A1 (collagen type II alpha 1 chain): implicated, IAGP PMID:7866404
- ENPP1 (ectonucleotide pyrophosphatase/phosphodiesterase 1): implicated via orthology, IEA based on Enpp1 (Mmu)
- HLA-B (major histocompatibility complex, class I, B): implicated, IAGP PMID:2257626
- IL6 (interleukin 6): marker, IEP PMID:9489833
- TNF (tumor necrosis factor): implicated via orthology, IEA based on Tnf (Mmu)

Shown not to apply (1):
- HLA-B : not implicated, IAGP PMID:21927904

Further genes annotated to more specific terms (38):
- ACE (angiotensin I converting enzyme)
- ADIPOQ (adiponectin, C1Q and collagen domain containing)
- ANO6 (anoctamin 6)
- ASPN (asporin)
- CCL4 (C-C motif chemokine ligand 4)
- CCR2 (C-C motif chemokine receptor 2)
- CRP (C-reactive protein)
- CYP1A1 (cytochrome P450 family 1 subfamily A member 1)
- FCGR3A (Fc gamma receptor IIIa)
- HLA-DQA1 (major histocompatibility complex, class II, DQ alpha 1)
- HLA-DQB1 (major histocompatibility complex, class II, DQ beta 1)
- HLA-DRB1 (major histocompatibility complex, class II, DR beta 1)
- IGFBP3 (insulin like growth factor binding protein 3)
- IL13 (interleukin 13)
- IL17A (interleukin 17A)
- IL23R (interleukin 23 receptor)
- IRAK1 (interleukin 1 receptor associated kinase 1)
- JAK2 (Janus kinase 2)
- KDM5A (lysine demethylase 5A)
- LTA (lymphotoxin alpha)
- MMP1 (matrix metallopeptidase 1)
- MMP3 (matrix metallopeptidase 3)
- MTHFR (methylenetetrahydrofolate reductase)
- PECAM1 (platelet and endothelial cell adhesion molecule 1)
- PGF (placental growth factor)
- PSMB9 (proteasome 20S subunit beta 9)
- PTGER4 (prostaglandin E receptor 4)
- PTPN22 (protein tyrosine phosphatase non-receptor type 22)
- SOD2 (superoxide dismutase 2)
- STAT3 (signal transducer and activator of transcription 3)
- STAT4 (signal transducer and activator of transcription 4)
- TAP1 (transporter 1, ATP binding cassette subfamily B member)
- TAP2 (transporter 2, ATP binding cassette subfamily B member)
- THBD (thrombomodulin)
- TLR4 (toll like receptor 4)
- TLR5 (toll like receptor 5)
- TNFRSF1B (TNF receptor superfamily member 1B)
- VIP (vasoactive intestinal peptide)
